# Productive cough

Organism: Homo sapiens
Source: Human Phenotype Ontology gene annotations

A cough that produces phlegm or mucus.

Genes with this phenotype in their diseases (73):
- FOXJ1 (forkhead box J1): Primary ciliary dyskinesia (ORPHA:244, frequent); ciliary dyskinesia, primary, 43 (OMIM:618699, 6/6)
- DNAAF19 (dynein axonemal assembly factor 19): Primary ciliary dyskinesia (ORPHA:244, frequent)
- OFD1 (OFD1 centriole and centriolar satellite protein): Primary ciliary dyskinesia (ORPHA:244, frequent)
- DNAI2 (dynein axonemal intermediate chain 2): Primary ciliary dyskinesia (ORPHA:244, frequent)
- ODAD4 (outer dynein arm docking complex subunit 4): Primary ciliary dyskinesia (ORPHA:244, frequent); primary ciliary dyskinesia 35 (OMIM:617092, 3/3)
- DNAAF6 (dynein axonemal assembly factor 6): Primary ciliary dyskinesia (ORPHA:244, frequent)
- STK36 (serine/threonine kinase 36): Primary ciliary dyskinesia (ORPHA:244, frequent)
- CFAP221 (cilia and flagella associated protein 221): Primary ciliary dyskinesia (ORPHA:244, frequent)
- ODAD3 (outer dynein arm docking complex subunit 3): Primary ciliary dyskinesia (ORPHA:244, frequent)
- RARA (retinoic acid receptor alpha): Acute promyelocytic leukemia (ORPHA:520, occasional)
- ZMYND10 (zinc finger MYND-type containing 10): Primary ciliary dyskinesia (ORPHA:244, frequent)
- TTC12 (tetratricopeptide repeat domain 12): Primary ciliary dyskinesia (ORPHA:244, frequent)
- PML (PML nuclear body scaffold): Acute promyelocytic leukemia (ORPHA:520, occasional)
- DNAAF3 (dynein axonemal assembly factor 3): Primary ciliary dyskinesia (ORPHA:244, frequent)
- DNAH5 (dynein axonemal heavy chain 5): Primary ciliary dyskinesia (ORPHA:244, frequent)
- DNAI1 (dynein axonemal intermediate chain 1): Primary ciliary dyskinesia (ORPHA:244, frequent)
- DNAL1 (dynein axonemal light chain 1): Primary ciliary dyskinesia (ORPHA:244, frequent)
- LRRC56 (leucine rich repeat containing 56): Primary ciliary dyskinesia (ORPHA:244, frequent)
- BRWD1 (bromodomain and WD repeat domain containing 1): Primary ciliary dyskinesia (ORPHA:244, frequent); ciliary dyskinesia, primary, 51 (OMIM:620438, 3/3)
- RSPH4A (radial spoke head component 4A): Primary ciliary dyskinesia (ORPHA:244, frequent)
- STAT3 (signal transducer and activator of transcription 3): Acute promyelocytic leukemia (ORPHA:520, occasional)
- TBL1XR1 (TBL1X/Y related 1): Acute promyelocytic leukemia (ORPHA:520, occasional)
- DRC2 (dynein regulatory complex subunit 2): Primary ciliary dyskinesia (ORPHA:244, frequent)
- SCNN1B (sodium channel epithelial 1 subunit beta): Idiopathic bronchiectasis (ORPHA:60033, very frequent)
- DNAAF5 (dynein axonemal assembly factor 5): Primary ciliary dyskinesia (ORPHA:244, frequent)
- NPM1 (nucleophosmin 1): Acute promyelocytic leukemia (ORPHA:520, occasional)
- CFTR (CF transmembrane conductance regulator): Idiopathic bronchiectasis (ORPHA:60033, very frequent)
- DNAH11 (dynein axonemal heavy chain 11): Primary ciliary dyskinesia (ORPHA:244, frequent)
- DNAAF4 (dynein axonemal assembly factor 4): Primary ciliary dyskinesia (ORPHA:244, frequent); primary ciliary dyskinesia 25 (OMIM:615482, 2/12)
- CFAP298 (cilia and flagella associated protein 298): Primary ciliary dyskinesia (ORPHA:244, frequent)
- DNAH7 (dynein axonemal heavy chain 7): Primary ciliary dyskinesia (ORPHA:244, frequent)
- NUMA1 (nuclear mitotic apparatus protein 1): Acute promyelocytic leukemia (ORPHA:520, occasional)
- NEK10 (NIMA related kinase 10): Primary ciliary dyskinesia (ORPHA:244, frequent)
- ZBTB16 (zinc finger and BTB domain containing 16): Acute promyelocytic leukemia (ORPHA:520, occasional)
- FIP1L1 (factor interacting with PAPOLA and CPSF1): Acute promyelocytic leukemia (ORPHA:520, occasional)
- DRC4 (dynein regulatory complex subunit 4): Primary ciliary dyskinesia (ORPHA:244, frequent)
- RSPH9 (radial spoke head component 9): Primary ciliary dyskinesia (ORPHA:244, frequent)
- DNAAF11 (dynein axonemal assembly factor 11): Primary ciliary dyskinesia (ORPHA:244, frequent)
- PRKAR1A (protein kinase cAMP-dependent type I regulatory subunit alpha): Acute promyelocytic leukemia (ORPHA:520, occasional)
- NME8 (NME/NM23 family member 8): Primary ciliary dyskinesia (ORPHA:244, frequent)
- CFAP300 (cilia and flagella associated protein 300): Primary ciliary dyskinesia (ORPHA:244, frequent); ciliary dyskinesia, primary, 38 (OMIM:618063, 3/3)
- IRF2BP2 (interferon regulatory factor 2 binding protein 2): Acute promyelocytic leukemia (ORPHA:520, occasional)
- DNAJB13 (DnaJ heat shock protein family (Hsp40) member B13): Primary ciliary dyskinesia (ORPHA:244, frequent)
- SPEF2 (sperm flagellar and cilia associated 2): Primary ciliary dyskinesia (ORPHA:244, frequent)
- DNAAF1 (dynein axonemal assembly factor 1): Primary ciliary dyskinesia (ORPHA:244, frequent)
- RPGR (retinitis pigmentosa GTPase regulator): Primary ciliary dyskinesia (ORPHA:244, frequent)
- DAW1 (dynein assembly factor with WD repeats 1): Primary ciliary dyskinesia (ORPHA:244, frequent)
- CCNO (cyclin O): Primary ciliary dyskinesia (ORPHA:244, frequent)
- CFAP74 (cilia and flagella associated protein 74): Primary ciliary dyskinesia (ORPHA:244, frequent)
- DNAAF2 (dynein axonemal assembly factor 2): Primary ciliary dyskinesia (ORPHA:244, frequent)
- NABP1 (nucleic acid binding protein 1): Acute promyelocytic leukemia (ORPHA:520, occasional)
- PTCRA (pre T cell antigen receptor alpha): immunodeficiency 126, susceptibility to (OMIM:620931, 1/1)
- GAS2L2 (growth arrest specific 2 like 2): Primary ciliary dyskinesia (ORPHA:244, frequent)
- RSPH3 (radial spoke head 3): Primary ciliary dyskinesia (ORPHA:244, frequent)
- MCIDAS (multiciliate differentiation and DNA synthesis associated cell cycle protein): Primary ciliary dyskinesia (ORPHA:244, frequent)
- DRC1 (dynein regulatory complex subunit 1): Primary ciliary dyskinesia (ORPHA:244, frequent)
- RSPH1 (radial spoke head component 1): Primary ciliary dyskinesia (ORPHA:244, frequent)
- DNAH1 (dynein axonemal heavy chain 1): Primary ciliary dyskinesia (ORPHA:244, frequent)
- DNAH9 (dynein axonemal heavy chain 9): Primary ciliary dyskinesia (ORPHA:244, frequent)
- SCNN1G (sodium channel epithelial 1 subunit gamma): Idiopathic bronchiectasis (ORPHA:60033, very frequent)
- BCOR (BCL6 corepressor): Acute promyelocytic leukemia (ORPHA:520, occasional)
- ODAD1 (outer dynein arm docking complex subunit 1): Primary ciliary dyskinesia (ORPHA:244, frequent); primary ciliary dyskinesia 20 (OMIM:615067, 14/15)
- CLXN (calaxin): Primary ciliary dyskinesia (ORPHA:244, frequent)
- ODAD2 (outer dynein arm docking complex subunit 2): Primary ciliary dyskinesia (ORPHA:244, frequent); primary ciliary dyskinesia 23 (OMIM:615451, 8/12)
- HYDIN (HYDIN axonemal central pair apparatus protein): Primary ciliary dyskinesia (ORPHA:244, frequent)
- CCDC40 (coiled-coil domain 40 molecular ruler complex subunit): Primary ciliary dyskinesia (ORPHA:244, frequent)
- CCDC39 (coiled-coil domain 39 molecular ruler complex subunit): Primary ciliary dyskinesia (ORPHA:244, frequent)
- NME5 (NME/NM23 family member 5): Primary ciliary dyskinesia (ORPHA:244, frequent)
- SCNN1A (sodium channel epithelial 1 subunit alpha): Idiopathic bronchiectasis (ORPHA:60033, very frequent)
- SPAG1 (sperm associated antigen 1): Primary ciliary dyskinesia (ORPHA:244, frequent)
- CFAP54 (cilia and flagella associated protein 54): primary ciliary dyskinesia 54 (OMIM:621125, 2/2)
- STAT5B (signal transducer and activator of transcription 5B): Acute promyelocytic leukemia (ORPHA:520, occasional)
- ARL2BP (ARF like GTPase 2 binding protein): retinitis pigmentosa with or without situs inversus (OMIM:615434, 1/4)

Identifier: HP:0031245
Synonyms: Cough with mucus production; Wet cough
Parent terms: is a Cough
